Organism: Mus musculus
Source: miEAA, miRBase Seed family mature

microRNAs (1):
- mmu-miR-3552

microRNA set: GGCUGCA
